Set: regulation of postsynaptic neurotransmitter receptor endocytosis
Species: Homo sapiens
Database: Harmonizome dataset SynGO Synaptic Gene Annotations
Set type: biological term
Association: gene-biological terms associations from curated gene annotations
Measurement: association by literature curation

Genes (43):
AKAP5, APEX1, ATAD1, CACNA1A, DRD3, DRD4, EFNB2, GSG1L, HIP1, IQSEC1, ITGB3, LPAR1, LRP1, MDM2, MIB2, MMAB, NCDN, NEDD4, NEDD4L, NOL3, NRG1, NUMB, OPHN1, PACSIN1, PICK1,
PIP5K1C, PPP3R1, RABEP1, RALA, RNF216, RNF220, RNF34, SCRIB, SIRT2, SUSD4, SYNE1, SYNJ1, SYT17, TAMALIN, TSPAN7, USP46, USP6, VAC14
